GO term: regulation of establishment of bipolar cell polarity
Species: Drosophila melanogaster
Database: Gene Ontology annotations
Description: Any process that modulates the rate, frequency or extent of the establishment of bipolar cell polarity. Bipolar organization is the organization that is a mirror image along an axis from a plane.
Identifier: GO:0061172
Parent terms: is a regulation of establishment of cell polarity
Regulates: regulates establishment of bipolar cell polarity
Aspect: biological process
Evidence codes: IBA biological aspect of ancestor; IMP mutant phenotype

Genes annotated directly (1):
- wake (wide awake): involved in, IMP PMID:25088559; IBA
